cyclic-di-GMP binding
Drosophila melanogaster, Gene Ontology annotations

Binding to cyclic-di-GMP, cyclic dimeric guanosine monophosphate.

Identifier: GO:0035438
Synonyms: 3',5'-cyclic di-GMP binding; c-di-GMP binding; cyclic dinucleotide di-GMP binding
Parent terms: is a cyclic nucleotide binding; is a guanyl ribonucleotide binding; is a anion binding
Aspect: molecular function
Evidence codes: IBA biological aspect of ancestor; IDA direct assay; IEA electronic annotation

Genes annotated directly (1):
- Sting (sting): enables, IDA PMID:29924997; IEA; IBA
